Term: Winchester syndrome
Species: Homo sapiens
Database: DISEASES (Jensen lab), knowledge channel; confidence from 1 to 5
Description: A syndrome that is characterized by a loss of bone tissue particularly in the hands and feet.
Identifier: DOID:0080696
Synonyms: MMP14-RELATED CONDITION; Winchester disease; Winchester-Grossman disease; Winchester-Grossman syndrome; WNCHRS
Parent terms: is a osteoporosis; is a syndrome; is a Osteolysis; is a Growth Disorders; is a Contracture; is a Multiple Abnormalities; is a Corneal Opacity

Genes annotated directly (1):
- MMP14 (matrix metallopeptidase 14): confidence 5, MedlinePlus
